NEURODEVELOPMENTAL DISORDER WITH MICROCEPHALY, SEIZURES, AND NEONATAL CHOLESTASIS
Rattus norvegicus, Rat Genome Database disease ontology annotations

This disease is an autosomal recessive disorder characterized by severely impaired global development apparent from infancy, progressive microcephaly, and neonatal cholestasis. Affected individuals show feeding difficulties, failure to thrive, hypotonia, seizures, hyperkinetic movements, irritability, and poor eye contact or vision, and achieve almost no motor or cognitive developmental milestones. Brain imaging demonstrates agenesis or hypoplasia of the corpus callosum.

Identifier: DOID:9000387
Synonyms: NEDMSC
Parent terms: is a microcephaly; is a cholestasis; is a epilepsy; is a Neurodevelopmental Disorders
Evidence codes: ISO sequence orthology

Genes annotated directly (1):
- Vps50 (VPS50 subunit of EARP/GARPII complex): ISO from OMIM; ISO from ClinVar PMID:25741868
